GO term: negative regulation of keratinocyte migration
Species: Mus musculus
Database: Gene Ontology annotations
Description: Any process that stops, prevents, or reduces the frequency, rate or extent of keratinocyte migration.
Identifier: GO:0051548
Synonyms: down regulation of keratinocyte migration; down-regulation of keratinocyte migration; downregulation of keratinocyte migration
Parent terms: is a negative regulation of epithelial cell migration; is a regulation of keratinocyte migration
Regulates: negatively regulates keratinocyte migration
Aspect: biological process
Evidence codes: IMP mutant phenotype; ISO sequence orthology

Genes annotated directly (2):
- Eppk1 (epiplakin 1): involved in, IMP PMID:16382146
- Pten (phosphatase and tensin homolog): involved in, ISO
